Organism: Schizosaccharomyces pombe
Source: Gene Ontology annotations
Aspect: biological process
Evidence codes: IMP mutant phenotype

Genes annotated directly (3):
- ght2 (plasma membrane glucose/fructose:proton symporter Ght2): involved in, IMP PMID:35781263
- ght5 (plasma membrane high-affinity glucose/fructose:proton symporter Ght5): involved in, IMP PMID:25411338; IMP PMID:35781263
- ght1 (plasma membrane high-affinity glucose:proton symporter Ght1): involved in, IMP PMID:9090050

GO term: D-glucose import across plasma membrane
The directed movement of D-glucose from outside of a cell, across the plasma membrane and into the cytosol.
Identifier: GO:0098708
Synonyms: glucose import across plasma membrane; glucose import into cell
Parent terms: is a hexose import across plasma membrane; is a D-glucose transmembrane transport
